Organism: Homo sapiens
Source: GenCC gene-disease validity submissions

Genes (1):
- PRF1 (perforin 1): strong (autosomal recessive, PanelApp Australia) PMID:19487666

Disease: aplastic anemia
Identifier: MONDO:0015909
